GO term: positive regulation of mRNA 3'-end processing
Species: Bos taurus
Database: Gene Ontology annotations
Description: Any process that activates or increases the frequency, rate or extent of mRNA 3'-end processing.
Identifier: GO:0031442
Synonyms: up regulation of mRNA 3'-end processing; up-regulation of mRNA 3'-end processing; upregulation of mRNA 3'-end processing
Parent terms: is a regulation of mRNA 3'-end processing; is a positive regulation of mRNA processing
Regulates: positively regulates mRNA 3'-end processing
Aspect: biological process
Evidence codes: IEA electronic annotation; ISS sequence or structural similarity

Genes annotated directly (4):
- CDC73 (cell division cycle 73): involved in, IEA
- DHX36 (DEAH-box helicase 36): involved in, ISS; IEA
- NCBP1 (nuclear cap binding protein subunit 1): involved in, IEA
- NCBP2 (nuclear cap binding protein subunit 2): involved in, IEA
